Organism: Candida tropicalis MYA-3404
Source: Gene Ontology annotations
Aspect: biological process
Evidence codes: IEA electronic annotation

Genes annotated directly (2):
- CNH1 (Cnh1p): acts upstream of or within, IEA
- HOG1 (mitogen-activated protein kinase): acts upstream of or within, IEA

Further genes annotated to more specific terms (2):
- CMP1 (calcineurin catalytic subunit A)
- OLE1 (stearoyl-CoA 9-desaturase)

GO term: response to salt stress
Any process that results in a change in state or activity of a cell or an organism (in terms of movement, secretion, enzyme production, gene expression, etc.) as a result of a stimulus indicating an increase or decrease in the concentration of salt (particularly but not exclusively sodium and chloride ions) in the environment.
Identifier: GO:0009651
Synonyms: response to ionic osmotic stress; salinity response
Parent terms: is a response to osmotic stress
Child terms with annotated genes: response to cation stress (1); cellular response to salt stress (2)
